Gene set: GOBP_REGULATION_OF_INTRACELLULAR_TRANSPORT
Species: Homo sapiens
Database: MSigDB 2026.2.Hs, GO biological process
Description: regulation of intracellular transport
Exact source: GO:0032386

Members (244):
AAAS, ABCA12, ABCA2, ACTN2, AKAP5, AKAP8L, AKT1, ALDH7A1, ALKBH5, ANP32B, ANXA2, APOD, ARFIP1, ARHGAP1, ARHGAP44, ARHGAP8, ARV1, ASPH, ATP13A2, ATP2A1, ATP9A, B3GAT3, BAG3, BARD1, BMP4,
BORCS5, CABP1, CAMK1, CD36, CDH1, CDK1, CDKN2A, CEP131, CEP290, CHMP3, CHP1, CHP2, CHRM1, CPSF6, CRYAA, CRYAB, DAB2, DDX39A, DENND10, DHX9, DMAP1, DNAJC13, DOP1B, DYNC1H1, DYNC1I1,
DYNC1I2, DYNC1LI1, DYNC1LI2, DYNLL1, DYNLL2, DYNLRB1, DYNLRB2, DYNLT1, DYNLT2B, DYNLT3, ECT2, EFCAB7, EHD1, EHD2, EIPR1, EMD, EP300, EZR, FAM170A, FAM76B, FERMT1, FEZ1, FLNA, FRAT1, GAS1,
GAS6, GRIPAP1, GRK2, GSK3B, HAP1, HCLS1, HDAC3, HHEX, HSP90AA1, HYAL2, ICE1, IFI27, IL1B, INPP5F, INSIG1, IPO5, IWS1, JAK2, JUP, KHDRBS1, KIF20B, LAMP1, LCP1, LDLRAP1, LEP,
LINC01134, LRRK2, MAP2, MAP2K1, MAP2K2, MAPK1, MAPK3, MAVS, MDFIC, MDM2, MIR17, MIR185, MIR27B, MLC1, MLLT6, MON2, MRLN, MSN, MTMR2, MTMR4, MX2, MYBPC3, MYLK2, NCBP2, NDEL1,
NDRG4, NEAT1, NEDD4, NF2, NFKBIA, NRDE2, NSUN2, NUMA1, NUP153, NUP214, NUP58, NUS1, OAZ1, OAZ2, OAZ3, PARK7, PCM1, PCNT, PCSK9, PDCD10, PGAP1, PIK3R1, PIK3R2, PLA2G3, PLA2G4E,
PLK3, PLN, POPDC1, PRKCD, PRKD1, PRKN, PRP4K, PRR5L, PTPN1, PTPN14, PTPN23, RAB11A, RAB11B, RAB11FIP3, RAB21, RAB23, RAB29, RAN, RANGAP1, RAPGEF3, RBM10, RBM22, RBM4, RDX, RINT1,
RIOK2, RIPOR1, RNF139, RUFY3, RUFY4, SAR1A, SAR1B, SCFD1, SCP2, SEC13, SEC24A, SEC24B, SEC24C, SEC24D, SEC31A, SEC31B, SEPTIN8, SETD2, SFN, SH3TC2, SHISA5, SIRT6, SIRT7, SLN, SMAD3,
SNAPIN, SNX12, SNX3, SORL1, SP100, SPAG5, SRC, STK11, STRIT1, STX11, STX18, SUFU, SUMO1, TARDBP, TBC1D20, TENM1, TGFB1, TMED2, TMEM53, TMEM97, TNNC1, TPR, TRIM28, TRIM46, TRIM58,
TTC21B, UBR5, UFM1, UHMK1, USP7, VAMP2, VPS11, VPS35, WNK1, XBP1, XPO4, YIPF5, YWHAB, YWHAE, ZC3H12A, ZDHHC2, ZFAND1, ZIC1, ZPR1
